Organism: Candidozyma auris
Source: Gene Ontology annotations
Aspect: biological process
Evidence codes: IEA electronic annotation

Genes annotated directly (1):
- B9J08_001693: acts upstream of or within, IEA

GO term: mitotic DNA replication leading strand elongation
Any leading strand elongation that is involved in mitotic cell cycle DNA replication.
Identifier: GO:1903460
Synonyms: leading strand elongation involved in DNA replication involved in S phase involved in mitotic cell cycle; leading strand elongation involved in DNA replication involved in S-phase involved in mitotic cell cycle; leading strand elongation involved in mitotic DNA replication; leading strand elongation involved in mitotic nuclear cell cycle DNA replication
Parent terms: is a leading strand elongation; is a DNA strand elongation involved in mitotic DNA replication
